Phenotype: Cupped ribs
Species: Homo sapiens
Database: Human Phenotype Ontology gene annotations
Description: Wide, concave rib end.
Identifier: HP:0000887
Synonyms: Rib cupping
Parent terms: is a Abnormal rib morphology
Child terms with annotated genes: Anterior rib cupping (20); Posterior rib cupping (5); Flared, irregular rib ends (1)

Genes with this phenotype in their diseases (7):
- B3GALT6 (beta-1,3-galactosyltransferase 6): spondyloepimetaphyseal dysplasia with joint laxity, type 1, with or without fractures (OMIM:271640)
- COL11A2 (collagen type XI alpha 2 chain): fibrochondrogenesis 2 (OMIM:614524, 2/2)
- GPX4 (glutathione peroxidase 4): spondylometaphyseal dysplasia, Sedaghatian type (OMIM:250220)
- IHH (Indian hedgehog signaling molecule): acrocapitofemoral dysplasia (OMIM:607778, 3/6)
- PCYT1A (phosphate cytidylyltransferase 1A, choline): spondylometaphyseal dysplasia-cone-rod dystrophy syndrome (OMIM:608940); Spondylometaphyseal dysplasia-cone-rod dystrophy syndrome (ORPHA:85167, frequent)
- TRPV4 (transient receptor potential cation channel subfamily V member 4): metatropic dysplasia (OMIM:156530, 21/22)
- UBA1 (ubiquitin like modifier activating enzyme 1): Infantile-onset X-linked spinal muscular atrophy (ORPHA:1145, frequent)

Further genes annotated to more specific terms (23):
ADA AIFM1 BGN CCN2 CFAP410 COL10A1 COL11A1 COL2A1 DDR2 DLK1 DNAJC21 EFL1 INPPL1 MATN3 MEG3 MMP13 PTCH1 PTCH2 RTL1 SBDS SLC35D1 SRP54 SUFU
